# NONMMUG016749

Organism: Mus musculus
Source: miEAA, NPInter precursor

microRNAs (2):
- mmu-mir-145a
- mmu-mir-214
